Organism: Homo sapiens
Source: Enrichr library Rare Diseases AutoRIF ARCHS4 Predictions
Set type: genes associated with a disease
Resource: https://amp.pharm.mssm.edu/geneshot/

Genes (200):
CD81, MMP20, MVP, ARL8A, ACO2, CIC, ACADS, NBL1, SUN2, MARK2P8, SLC2A6, OGFR, BIN1, MAP3K11, SLAMF7, RNF19B, MLLT6, AMPD3, ICAM1, ZFYVE28, MAPK8IP3, GNB2, ZNF865, MT-ND3, PPP1R8P1,
FBXW5, TOLLIP, SH2B1, GIT1, PLEKHM2, AC073135.8, TPCN1, DHX58, CICP19, VWC2, SDF4, NINJ1, CKBP1, CHMP4B, SBNO2, ARSA, RP11-747H7.1, RP11-420J11.1, MAPRE3, WDTC1, THRA, OGDH, EHD1, USF2, NOXA1,
ALDH2, SQOR, PRKACA, DUXAP1, SBF1, TNFRSF14, ZNF358, ABHD17A, PNPLA6, ITPK1, SRC, OFD1P17, PIM3, SELENOO, ZER1, HELZ2, GRAMD1A, KLC2, PITPNM1, ACADVL, LDHD, TRAF1, CALM3, CPTP, TAFAZZIN,
WBP2, SERPINB2, ZNF768, SH3GLB2, GAK, BCL7B, TICAM1, LYNX1, TMEM63B, INF2, RELB, CXCL3, CCL3L3, ABCD1, NDRG2, EPN1, DGKZ, BCL3, COX4I1P1, SLC25A23, BTBD2, CBX7, SLC66A2, ACAP3, TAT,
CAMKK2, PIP5K1C, MGAT1, RP4-738P11.4, CDC42EP3P1, DNAJB2, DPP7, IER3, SCAF1, ZMIZ2, MSC, TRIP10, SOCS1, ANAPC2, GTPBP6, UNC93B1, GRINA, ABCA2, TMEM259, TUBB8P1, AGPAT3, IL10, NUCB1, SIRPA, SCN1B,
ATP6V0C, SGCD, MGLL, SNTA1, TNK2, GABRA6, ZNF562, ASS1P5, AWAT1, MAPKAPK2, MINK1, SYNPO, TOM1L2, ST6GALNAC6, MAP1LC3A, MAN1A2P1, DVL1, TNIP1, IL27, MXD4, ARHGEF10L, RETSAT, NIPAL4, FXYD1, RAB11B,
SPHK2, RALGDS, IL1B, TBC1D17, CRTC1, PRKAR1B, ABR, CCL15-CCL14, NFKB2, CLTB, CLASRP, IL1RN, TEF, CAMTA2, MAP7D1, RP11-298A10.1, GDI1, PPP1R12C, ANXA11, ADORA2A, IGSF8, KIFC2, FBRS, TSC22D4, GPR132,
CICP6, BCL2L2, REXO1, SPSB1, PFKFB3, ZC3H12A, TMCC3, PML, CPLX1, RP11-1148O4.1, AGAP3, ESRRA, MMP19, FCGRT, TOM1, MIB2, PARP10, IPO13, OASL, NAPA, NCS1, MAP3K10, SOCS3, MOB2, GCNT2P1

Gene list: Hemorrhagic shock and encephalopathy syndrome
